Organism: Homo sapiens
Source: Enrichr library lncHUB lncRNA Co-Expression
Set type: genes whose expression correlates most with the named gene across public RNA-seq samples
Resource: https://amp.pharm.mssm.edu/lnchub/

Genes (100):
GAGE12H, RFPL4B, MAGEC1, VENTX, RNF17, WDHD1, LIN28B, HYAL4, GAGE12E, DPPA5, ZNF729, TPTE, ZNF676, DLGAP5, ARID3B, ZNF716, CSAG2, ZNF723, OR8A1, NR6A1, CSAG1, BEND3, TSPYL6, MAGEA3, RPL10L,
GTSF1, OOEP, ZNF534, LUZP4, PIM2, ERCC6L, GAGE2A, EZHIP, GAGE12D, HIC2, SALL4, C19orf85, CLEC4D, WDCP, WDR62, GAGE12F, ERVW-1, FAM222B, RBMXL2, NANOS3, NANOG, MAGEA2B, MAGEA6, MAGEB2, CENPA,
CTAG2, GAGE1, TGIF2LX, NAA11, MSH2, SOCS4, RAB15, THOC5, MAGEA12, DDX4, ZNF492, DDX43, GAGE12J, OR8G1, CDC25A, ZFP42, VRTN, BRDT, GAGE12G, POU5F1B, TBPL2, OR8G5, GAGE12C, GAGE13, GAGE2E,
DCAF4L2, MYBL2, ZNF98, MKRN1, PHC1, TUBA3C, CT55, GAGE12B, IGF2BP1, ZNF560, RAD51, TET1, MAGEB1, NANOGP8, NLRP9, HDGFL1, ZBTB39, KHDC3L, PPP4R3C, PHTF2, DDX53, POU5F1, ZNF99, MAGEA2, ZAN

Gene set: LINC02327
